Therapeutic Target Database, clinical trial target

Drugs by highest clinical status
Phase 1: AMG 986 (agonist)
Investigative: apelin-13 (agonist); ML221 (antagonist); ML233 (agonist); E339-3D6 (agonist)

Function: Receptor for apelin receptor early endogenous ligand (APELA) and apelin (APLN) hormones coupled to G proteins that inhibit adenylate cyclase activity. Plays a key role in early development such as gastrulation, blood vessels formation and heart morphogenesis by acting as a receptor for APELA hormone (By similarity). May promote angioblast migration toward the embryonic midline, i.e. the position of the future vessel formation, during vasculogenesis (By similarity). Promotes sinus venosus (SV)-derived endothelial cells migration into the developing heart to promote coronary blood vessel development (By similarity). Plays also a role in various processes in adults such as regulation of blood vessel formation, blood pressure, heart contractility and heart failure.
Synonyms: G-protein coupled receptor HG11; G-protein coupled receptor APJ; Angiotensin receptor-like 1; APJ; AGTRL1
Gene: APLNR
Target: Apelin receptor (APLNR)
